Organism: Homo sapiens
Source: miEAA, miRTarBase mature

microRNAs (65):
hsa-miR-1184, hsa-miR-4789-3p, hsa-miR-4686, hsa-miR-15b-5p, hsa-miR-182-5p, hsa-miR-196a-5p, hsa-miR-362-3p, hsa-miR-548bb-3p, hsa-miR-371b-5p, hsa-miR-548d-3p, hsa-miR-4699-3p, hsa-miR-376c-3p, hsa-miR-493-5p, hsa-miR-134-3p, hsa-miR-6855-3p, hsa-miR-4693-5p, hsa-miR-8062, hsa-miR-8079, hsa-miR-454-5p, hsa-miR-3606-5p, hsa-miR-6867-5p, hsa-miR-320c, hsa-miR-616-5p, hsa-miR-943, hsa-miR-615-3p,
hsa-miR-603, hsa-miR-1205, hsa-miR-921, hsa-miR-30d-3p, hsa-miR-888-3p, hsa-miR-3182, hsa-miR-4276, hsa-miR-892a, hsa-miR-6857-3p, hsa-miR-26a-5p, hsa-miR-3158-5p, hsa-miR-16-1-3p, hsa-miR-4439, hsa-miR-5571-5p, hsa-miR-24-3p, hsa-miR-548h-3p, hsa-miR-30e-3p, hsa-miR-7114-5p, hsa-miR-1323, hsa-miR-17-5p, hsa-miR-8485, hsa-miR-30a-3p, hsa-miR-3941, hsa-miR-3136-5p, hsa-miR-548ac,
hsa-miR-4684-5p, hsa-miR-1237-3p, hsa-miR-1245a, hsa-miR-4474-3p, hsa-miR-4513, hsa-miR-548z, hsa-miR-373-5p, hsa-miR-17-3p, hsa-miR-4284, hsa-miR-3177-5p, hsa-miR-4318, hsa-miR-5190, hsa-miR-548o-3p, hsa-miR-144-3p, hsa-miR-329-3p

microRNA set: LSM14A
